Organism: Mus musculus
Source: miEAA, miRPathDB WikiPathways mature

microRNAs (5):
mmu-miR-467h, mmu-miR-467b-5p, mmu-miR-467e-5p, mmu-miR-27a-5p, mmu-miR-5046

microRNA set: Eicosanoid metabolism via Cytochrome P450 Mono-Oxygenases (CYP) pathway
